Organism: Mus musculus
Source: Enrichr library Allen Brain Atlas
Set type: genes expressed above or below the brain average in a brain structure
Resource: http://www.brain-map.org/

Up-regulated or higher (301):
Triml1, Ccdc158, Tmc6, St6gal1, Myoc, Acot8, Il1r1, Nemp2, Nr3c2, Rwdd4a, Adgrf4, Micall2, Lrrc19, Ucp1, Fcrl1, Ctsc, Nr2e3, Pign, Rag1, Ampd1, Apoc4, Htr6, Nmnat1, Rnase9, Rassf7,
Atm, Trim42, Adam20, Smpdl3b, Paqr5, Gpa33, Csf3, Rnf135, Il10, Lcn6, Pth2r, Serpinb7, Il12rb2, Slc6a13, ZNF627, Ap1m2, Ovca2, Zpld1, Grpel2, Mrc1, Tnfsf15, Smoc1, Myl9, Ninl, Tacc3,
Myom1, Ap2m1, Krt8, C1ORF111, Mmp8, Rpp40, Arhgap30, Fam89a, Parp10, Sema3f, Tlr3, Or4d5, Dpy19l4, Ildr1, ZNF35, Nr1h3, Slco4c1, Ddx4, Hp, Tcf7l2, ZNF502, Susd5, Btn2a2, Grp, Fam180a,
Txndc2, Ckmt2, Phex, Cel, Ribc1, Olfm4, Aloxe3, Cavin4, Adcy10, Lgsn, Uspl1, Pgm5, Arhgap28, Gbp6, Aldh1a2, Tap2, Xrcc3, Spaca7, Actl9, Lipm, Klrd1, Serpinh1, Dnaaf4, Unc45b, Hdac10,
Ptpmt1, Ces4a, Sh2d1a, Unc13c, Igf2, Taar9, Higd1c, Aebp1, Cst8, Slc26a11, Zbtb6, Nxt2, Katna1, C7ORF62, Gpr33, Gpt2, Cdh19, LOC102723899, Tmprss11f, Styxl2, Nmu, Trpm1, Ltbp1, Bmal2, Ugt1a1,
Slc38a11, Aadac, Atr, Arsi, Angptl3, Diaph3, C7ORF31, Apoa1, Ttpa, Efna2, Fam72a, Dmrt1, Bst1, Fn1, Nek3, Slc30a1, Col1a1, Or14j1, Ripk1, Amigo3, Cyb5r2, Uaca, Pros1, Efemp1, Spint1,
Atp2c1, Nr1h4, Cldn14, Prss58, Gpr141, Abcc8, Amn, C15ORF40, Colec12, Tmprss11d, OR8H1, Gk, Timp1, Mmp10, Lrat, Slc13a3, Tmem140, St3gal6, Zfp711, Apoa2, C11ORF94, Dkk1, Abhd15, Slc6a20b, Il1rl1,
Nell1, Spink1, Prkag3, Itih2, Slc43a1, Abca9, Ppp1r42, Ahnak, Prr9, Ighmbp2, Efcab7, C15ORF61, Zfp580, Knl1, Otud6a, Rps27l, Mxra8, Rnaseh2b, Foxd1, Serpinb13, Garin1b, Eng, Otop3, Pax3, CYP2C9,
Mfng, Adra2b, Neurod6, Slc16a3, Lyl1, Mad2l1bp, C5ORF46, Clec12a, Kctd19, Or4k5, Zfp638, Il24, Notch3, Nt5c2, Slc6a12, UGT1A4, Pygl, Gli3, C1ORF185, Zkscan17, Caprin2, Tll1, Grxcr1, Axl, Lcp2,
Mustn1, Thbd, C2ORF73, Nid1, Rhbg, Scaf11, Ly6g6d, Vwf, Hes3, Med1, Adamtsl1, Cldn18, Catsperg2, Fcgrt, Chsy1, Prdm6, Gcm1, Vamp5, Ackr5, Ccdc17, Ugt3a1, Wtip, C8ORF76, CHST6, Rhoh,
Cop1, Lbr, Spata19, Mocs3, Ptprt, Cfh, Nrl, Serping1, Stk33, Opn4, Cd209b, Tmem150b, Bcas1, Pabpc4l, ZNF726, Zfyve19, Itm2a, Bnc2, Or1m1, Calcrl, Pole2, Minpp1, Edn1, Ube2l6, Snx4,
Nudt17, Nid2, Has1, Hal, Slc6a18, Ell3, Ybey, Wnt3a, Lat, Slc30a8, Alox12, Six5, Pask, Clec10a, Rnf111, Sun5, Hipk4, Piwil4, Glod5, C16ORF70, C1ORF194, Cfl2, Tes, Or52i2, Tmem64,
CSHL1

Down-regulated or lower (300):
Aanat, Abhd14a, Acadm, Acbd4, Actbl2, Acvr1, Adamts18, Aicda, Prg3, Aknad1, Akr1b1, Aldh1a3, Alkbh1, Alpk2, Alpk3, Anapc13, Ankrd52, Anks3, Ap1ar, Apobr, Armcx5, Asb14, Atg12, Atg16l1, Auh,
B3gat3, Barx2, Bbox1, Birc5, Brca2, Bsdc1, Bysl, C10ORF128, C15ORF57, C16ORF86, C1ORF74, C20ORF96, C22ORF23, C9ORF85, Cables1, Cacng4, Capn3, Casc3, Ccdc122, Ccdc86, Ccdc97, Ccl17, Ccndbp1, Ccnl1, Cdc14a,
Cdca7, Cep295nl, Cept1, Chrna2, Chst10, Cish, Cln6, Cmpk1, Cnga2, Col20a1, Col2a1, Col4a4, Copz1, Cryba4, Crybg2, Cspp1, Ctbs, Ctdp1, Cxcl16, Cxcl3, Cyb561d2, Cyp24a1, Ddah2, Depdc7, Derl3,
Dip2c, Dmbx1, Dnajb4, Dram1, Drc10, Dusp9, Ebi3, Ebpl, Eef1e1, Efna5, Eid2b, Eif2s1, Entpd5, Evx1, Exosc4, Fabp3, Fam53c, Fastkd2, Fhad1, Fmnl3, Fosl1, Fpgs, Frem1, Frmpd4, Galc,
Galnt2, Gas2l1, Gimap4, Gins1, Gli1, Gnai3, Gns, Gpr6, Gucy1b1, H2ac15, Hlx, Hmbs, Hmgxb3, Hoxb1, Hoxb3, Hsd17b10, Ifit1, Ift27, Ift52, Igf2r, Il36a, Inhba, Ints12, Ip6k2, Ipo13,
Ipo5, Irf8, Itfg2, Kctd20, Kif5c, Klhl15, Krt84, Krtcap2, Lcor, Lemd3, Lgals12, Lgr5, Lin7c, Lin9, Lmf1, Lmod3, LOC102288414, Lrrc8d, Lsm10, Lsm3, Ltc4s, Ly6g6c, Mars2, Mcts1, Med10,
Mettl9, Mfsd11, Mfsd12, Mgat4b, Mier2, Mindy1, Mgat2, Morn1, Morn4, Mospd2, Mrpl35, Mrpl9, Mrps23, Mrps25, Msh4, Mto1, Mxd3, Nagk, Nav1, Ncoa2, Ncor1, Ndufa7, Nfia, Nme5, Notch4,
Nr2c2ap, Nt5dc1, Ntaq1, Nup98, Obscn, Or1d2, Or4n5, Ostm1, P2rx2, Pak1ip1, Pak6, Panx1, Papss1, Pcdh8, Pdcd6, Pigf, Phox2a, Piwil2, Plekhm1, Plk3, Plscr4, Pmepa1, Pnpo, Polr2a, Rbp7,
Ppcdc, Ppp1r2, Prdm10, Prdm4, Prkab1, Prkar2a, Prlhr, Prpf18, Prss50, Psmd8, Psme3ip1, Ptgs2, Qtgal, Rab22a, Rabgap1l, Rbbp9, Rd3, REG1A, Retreg1, Rfxank, Rida, Riiad1, Riox2, Rnf38, Rpl30,
Rpl35, Rps12, Rps17, Rtl5, Scap, Scarb1, Selp, Setd7, Sirt4, Slc17a2, Slc24a5, Slc25a31, Slc33a1, Slc5a9, Slc61a1, Slc72a1, Slc7a5, Smu1, Snap29, Sowahb, Specc1l, Spen, Spmap2, Sprr1a, Srbd1,
Srd5a3, Srl, Srxn1, Stk3, Stx3, Sult1c2, Taf6, Tbc1d10c, Tbx3, Tcfl5, Tcp11l1, Tcta, Thumpd2, Tigd3, Tlx2, Tm7sf2, Tmc4, Tmed3, Tmem114, Tmem117, Tmem186, Tmem209, TNFRSF10A, Tnn, Tor2a,
Tpm3, Trim24, Trim27, Trub1, Tssk4, Tut1, Tysnd1, Ube2q2, Ubxn6, Uso1, Usp9x, Utp18, Utp25, Veph1, Vhl, Vwa5a, Wbp1, Wdpcp, Wdr74, Xcl1, Xirp2, Xpnpep1, Xrra1, Zfp879, ZNF208

Gene set: lateral terminal nucleus of the accessory optic tract, ventral part
